# Endothelial cell, Endocardium

Organism: Mus musculus
Source: CellMarker 2.0
Tissue: Endocardium
Condition: normal

Marker genes (2):
- Npr3 (natriuretic peptide receptor 3): experiment (PMID 32921258)
- Emcn (endomucin): experiment (PMID 32921258)

Cell Ontology: CL:0000115
Papers: Sox17 Controls Emergence and Remodeling of Nestin-Expressing Coronary Vessels. Circulation research 2020 (PMID 32921258)
